Organism: Caenorhabditis elegans
Source: WormEnrichr library GO Molecular Function AutoRIF Predicted zscore
Set type: genes predicted for the term from their co-expression with genes already linked to it

Genes (200):
gbb-1, ckr-1, sphr-1, unc-41, exp-2, clh-2, lge-1, frpr-2, R02D5.6, glb-25, snet-1, aexr-3, F20D6.8, sbt-1, lite-1, ZC581.9, mec-1, mec-7, nep-11, npr-10, ilcr-1, rab-3, twk-43, lim-9, ZK54.3,
irld-2, frpr-5, unc-79, gcy-32, unc-14, gar-2, F21D12.3, ncx-4, npr-28, mec-17, gpa-3, dgk-5, F54G2.1, K09E4.4, gpr-158, mec-9, tbc-8, cest-19, glb-24, qui-1, H10E21.5, F44G4.7, klp-4, nlp-13, seb-3,
abts-3, T28D6.5, pghm-1, T12A7.2, nlp-21, kcnl-3, F20A1.4, kvs-1, nrx-1, pgal-1, cal-4, madd-4, srsy-2, dop-5, pde-4, lgc-57, sipa-1, flp-1, ckr-2, lev-10, ser-2, pdfr-1, drn-1, F32B5.7, unc-80,
frpr-9, egl-8, pde-1, cha-1, T06G6.3, npr-29, F10E7.9, unc-9, daf-7, nssp-70, rimb-1, T09B9.3, nep-21, slo-2, flp-9, gpcp-1, dop-3, pll-1, lgc-56, scd-2, lron-5, cab-1, glr-5, unc-10, ida-1,
rbf-1, mgl-3, ZC443.4, acr-2, tag-180, xbx-5, tom-1, K05F1.6, glc-3, gar-1, dmsr-8, npr-3, nlp-14, T27A10.2, C03H5.6, sul-2, twk-17, nrsn-1, lgc-39, K02F2.5, dop-2, F19C6.3, dmsr-1, npr-7, shl-1,
kin-1, ptl-1, lgc-38, VM106R.1, unc-103, egl-21, nep-26, B0222.1, kvs-3, gbb-2, ubc-17, cho-1, mec-18, dop-1, npr-27, jnk-1, trk-1, shk-1, tyra-3, R13H7.2, prhg-1, tmem-132, Y9C2UA.1, C26D10.6, nlp-8,
rgs-6, unc-104, nlp-1, pdf-1, marc-5, cpna-5, trp-2, unc-2, cdka-1, unc-25, tax-6, lgc-4, npr-16, W05F2.7, unc-7, unc-58, deg-3, frm-8, mfsd-6, glr-1, aat-5, eat-4, arcp-1, F28E10.1, kvs-2,
mpz-1, acy-2, kcnl-1, lgc-58, unc-18, npr-18, unc-77, nlp-99, kcc-2, F57C7.4, xbx-9, ZK721.3, daf-37, C34B4.3, npr-2, DH11.5, unc-13, plc-1, pitp-1, unc-36, apt-9, snt-4, F54C9.7, amt-3, nca-2

Gene set: cation transmembrane transporter activity (GO:0008324)
